Organism: Saccharomyces cerevisiae S288C
Source: Gene Ontology annotations
Aspect: molecular function
Evidence codes: IBA biological aspect of ancestor; IDA direct assay; IEA electronic annotation; IMP mutant phenotype

Genes annotated directly (1):
- RIT1 (tRNA A64-2'-O-ribosylphosphate transferase): enables, IDA PMID:7954819; IMP PMID:7954819; IBA

Genes annotated directly: enables, IEA (5):
HIS7, PNP1, BNA6, MEU1, THI4

Further genes annotated to more specific terms (11):
- ADE4 (amidophosphoribosyltransferase)
- APT1 (adenine phosphoribosyltransferase APT1)
- APT2 (adenine phosphoribosyltransferase APT2)
- DUG3 (glutamine amidotransferase subunit DUG3)
- FUR1 (uracil phosphoribosyltransferase)
- HIS1 (ATP phosphoribosyltransferase)
- HPT1 (hypoxanthine phosphoribosyltransferase)
- TRP4 (anthranilate phosphoribosyltransferase)
- URA10 (orotate phosphoribosyltransferase URA10)
- URA5 (orotate phosphoribosyltransferase URA5)
- XPT1 (xanthine phosphoribosyltransferase)

GO term: pentosyltransferase activity
Catalysis of the transfer of a pentosyl group from one compound (donor) to another (acceptor).
Identifier: GO:0016763
Synonyms: transferase activity, transferring pentosyl groups
Parent terms: is a glycosyltransferase activity
Child terms with annotated genes: imidazoleglycerol-phosphate synthase activity (1); ATP phosphoribosyltransferase activity (1); amidophosphoribosyltransferase activity (2); anthranilate phosphoribosyltransferase activity (1); nicotinate-nucleotide diphosphorylase (carboxylating) activity (1); orotate phosphoribosyltransferase activity (2); purine-nucleoside phosphorylase activity (2); uracil phosphoribosyltransferase activity (1); tRNA adenosine(64)-2'-O-ribosylphosphate transferase activity (1); purine phosphoribosyltransferase activity (4); cysteine-dependent adenosine diphosphate thiazole synthase activity (1)
